Organism: Homo sapiens
Source: CellMarker 2.0
Tissue: Liver
Condition: normal

Marker genes (3):
- KLRF1 (killer cell lectin like receptor F1): experiment (PMID 32473193)
- FCN1 (ficolin 1): experiment (PMID 32473193)
- PTPRC (protein tyrosine phosphatase receptor type C): experiment (PMID 32473193)

Cell type: Immune cell, Liver
Cell Ontology: CL:0000738
Papers: Single cell RNA sequencing analysis did not predict hepatocyte infection by SARS-CoV-2. Journal of hepatology 2020 (PMID 32473193)
